secretion by cell
Drosophila melanogaster, Gene Ontology annotations

The controlled release of a substance by a cell.

Identifier: GO:0032940
Synonyms: cellular secretion
Parent terms: is a secretion; is a export from cell
Child terms with annotated genes: exocytosis (87); protein secretion (44); glutamate secretion (1); signal release (78); extracellular matrix constituent secretion (9)
Aspect: biological process
Evidence codes: IDA direct assay; IMP mutant phenotype

Genes annotated directly (3):
- GPHR (Golgi pH Regulator): involved in, IMP PMID:24357227
- garz (gartenzwerg): involved in, IDA PMID:22302994
- Rop (Ras opposite): involved in, IDA PMID:7917291

Further genes annotated to more specific terms (158):
ALiX, alphaSnap, Amph, Arf1, Arf6, Arl1, Arl2, Arl8, Atg6, Bet3, brp, btsz, cac, Cadps, CanB, CanB2, CASK, CCDC53, CDase, CG5021, Chc, cm, comt, cpx, Crag,
Csp, DCAF12, DCTN1-p150, deltaCOP, dia, Doa, Ehbp1, eIF3m, Esyt2, Exo70, Exo84, Fife, Frq1, Frq2, g, gammaCOP, gammaSnap1, gammaSnap2, gb, Gdi, gry, HDAC6, Hip14, Hrs, Hsc70-4,
Hsp83, Ir48c, jagn, Klp61F, ksh, Letm1, Madm, Mctp, mfr, mth, myd, nej, Nha2, Nsf2, nSyb, Obp56h, Pgant3, PICK1, pkaap, por, pst, puc, Rab1, Rab10, Rab11,
Rab2, Rab27, Rab3, Rab3-GAP, Rab3-GEF, Rab35, Rab39, Rab40, Rab6, Rab7, Rab8, Rab9D, Rab9Db, Rab9E, Rab9Fa, Rab9Fb, RabX2, RabX4, rb, Rep, ric8a, Rim, Rip11, rogdi, Rph,
Scamp, Scp1, Sec10, Sec15, Sec23, Sec24CD, Sec3, Sec5, Sec6, Sec8, shi, Snap24, Snap25, Snap29, Snapin, SPARC, stac, Stip1, stmA, strat, Swip-1, Syb, Syn, Syngr, Syt1,
Syt4, Syt7, Sytalpha, Sytbeta, Syx16, Syx17, Syx1A, Syx4, Syx5, Tango1, Tango10, Tango11, Tango14, Tango2, Tango4, Tango5, Tango6, Tango8, Tango9, tbc, tll, Tomosyn, Tpst, unc-13, unc-13-4A,
Use1, Vamp7, Vap33, veli, Vps45, wash, wbl, wls
